microRNA set: RALA
Species: Homo sapiens
Database: miEAA, miRTarBase mature

microRNAs (5):
hsa-miR-7-5p, hsa-miR-181a-5p, hsa-miR-24-3p, hsa-miR-140-5p, hsa-miR-186-5p
